Organism: Homo sapiens
Source: Enrichr library DisGeNET
Set type: genes associated with a disease
Resource: https://www.disgenet.org

Genes (35):
NAT10, ASRGL1, IDS, ALPP, PDLIM3, OFD1, KPTN, FGFR1, SMAD6, CNTN1, ATHS, EFNB1, IFT122, FBN1, ZIC1, FBN2, WDR35, TWIST1, ATRNL1, NELL1, GLI3, TCF12, SLPI, FREM1, HSD17B4,
ERF, CCL27, EZH2, ALX4, FGFR2, ARCN1, DPH1, BMP2, BBS9, PEX19

Set: Scaphycephaly
